# MAPKAPK5

Organism: Homo sapiens
Source: Harmonizome dataset Kinase Library Serine Threonine Kinome Atlas
Set type: kinase
Association: substrate-kinase associations from high-thorughput phosphoproteomics data
Measurement: protein phosphorylation by PSPA

mitogen-activated protein kinase-activated protein kinase 5. The protein encoded by this gene is a tumor suppressor and member of the serine/threonine kinase family. In response to cellular stress and proinflammatory cytokines, this kinase is activated through its phosphorylation by MAP kinases including MAPK1/ERK, MAPK14/p38-alpha, and MAPK11/p38-beta. The encoded protein is found in the nucleus but translocates to the cytoplasm upon phosphorylation and activation. This kinase phosphorylates heat shock protein HSP27 at its physiologically relevant sites. Two alternately spliced transcript variants of this gene encoding distinct isoforms have been reported. [provided by RefSeq, Nov 2012] (NCBI Entrez Gene Database, 8550)

Genes (100):
RPH3A, RPL34, KMT2C, OSBPL5, MATR3, FRMD8, EP400, EHBP1, CEP295, HUWE1, PITPNM3, GANAB, GPR183, WWTR1, MYO1G, CORO7, GRIN2B, GRIN2A, CDK12, CDK16, ANKRD11, SHE, TASOR, MAD1L1, PRICKLE2,
USP24, CFTR, LSP1, IRAG1, GLI2, ITPR2, ITPR3, ITPR1, SRGAP2, DAP3, PTPDC1, NAV1, BLTP1, PHLPP2, ALDH7A1, CRTC3, DNAJC8, MICAL3, PRKAG3, PTGFRN, ZBTB11, BCL9L, ERBIN, HCN1, PRRC2B,
PRKAR2A, DOCK2, MS4A1, LMOD1, TMEM131, LIMCH1, DRD3, FASN, ANKRD33B, SYNE2, APC, DST, PHF3, SLC45A4, PRKAR2B, OBSCN, KIDINS220, RIPK1, ZNF516, NUMBL, PLCL1, ILDR1, COPS6, INF2, SOWAHA,
ARHGAP21, BOD1L1, NUMB, XPO1, GIT2, AMPD2, ALDH1A3, PFKFB3, MAST2, ABCC1, KANSL1, PYGB, CDC25B, UBR5, CCSAP, CLK3, HSPB1, NAV3, NAV2, PCF11, ZFP64, HECW2, NCAPH, BCAS1, ARHGEF26
